PMC10458543__F5
Homo sapiens, Harmonizome dataset PFOCR Pathway Figure Associations 2024

Protein interaction network created using STRING database based on Bos taurus genome (Pathway Figure Optical Character Recognition, )

Study: PMC10458543
Link: https://pfocr.wikipathways.org/figures/PMC10458543__F5.html
Set type: pathway
Association: protein-pathway associations extracted from figures in published literature
Measurement: association by literature curation

Genes (20):
- CD4 (CD4 molecule)
- CD40 (CD40 molecule)
- CD86 (CD86 molecule)
- CD8A (CD8 subunit alpha)
- CXCL10 (C-X-C motif chemokine ligand 10)
- IFNAR1 (interferon alpha and beta receptor subunit 1)
- IFNB1 (interferon beta 1)
- IL23A (interleukin 23 subunit alpha)
- IL6 (interleukin 6)
- IRF3 (interferon regulatory factor 3)
- IRF7 (interferon regulatory factor 7)
- MYD88 (MYD88 innate immune signal transduction adaptor)
- NFKB1 (nuclear factor kappa B subunit 1)
- NLRP3 (NLR family pyrin domain containing 3)
- TICAM2 (TIR domain containing adaptor molecule 2)
- TLR3 (toll like receptor 3)
- TLR7 (toll like receptor 7)
- TLR9 (toll like receptor 9)
- TRAF6 (TNF receptor associated factor 6)
- TYK2 (tyrosine kinase 2)
